# ILK (integrin linked kinase)

Organism: Homo sapiens
Source: KEA3, STRING library
Content: functional partners from STRING

Associated proteins (1591):
NME8, MYSM1, SMO, KATNA1, ITGA4, EIF5A2, ITGA11, TUBB4A, SLC5A8, PLAU, CCNE1, COL4A5, RAB24, SORBS3, TRIO, DOLPP1, LRRC10, TIMP1, MYH7B, TAF8, TUBB8B, TSC2, MYH7, MRPL1, APOA4,
ALB, ILKAP, BHLHE22, RABEP1, CDK2, TSSK6, DAG1, EXOC3L2, TAF3, EHBP1, PLAGL2, CDK15, EDNRA, CDH5, WNT2, KIF18B, TMEM203, KIF12, DICER1, MYLK3, CORO1C, IKBKG, KDR, KIF6, USP24,
AKT3, FMN1, DST, FGF1, WWTR1, EGF, TES, HDAC5, MAPK3, SLIT1, VKORC1, ARL4D, CARD18, PLEKHG1, TUBE1, PI3, KIRREL1, MCL1, MAD2L2, MYO7A, RPL14, RAP2B, ARL10, KIFC3, C1QB,
TBX18, KIF19, PIM1, TIAM1, PPARA, UBQLN4, EGFR, EIF3F, PDIA5, RPS6KB2, GNAI2, ACTB, MYH10, TNS3, TSSK2, CASP10, LMX1B, CCL2, MAPK13, CD40LG, SLC12A2, EPHA1, RELB, KIF4A, PDIA3,
SYK, RAB14, PPP2CB, SDF4, KIF11, PLEKHG4, FOXM1, SMG1, TUBB6, LAMA4, MYH13, EXOC3L4, EPCAM, KATNAL2, SPARC, CSNK2A1, ARRB1, USO1, ARPC1A, AURKB, MYH9, ARL4C, ZNF304, COPS2, RCC1,
MYH1, UQCRB, KRT15, NF2, ITPKC, MBP, PAX3, MTRR, CASP16P, RAP1A, NRCAM, ABI1, WASL, CASP14, LMCD1, TGFB1, TTN, MYPN, CYB5B, DLL4, TERT, PLK5, ITGA3, PDIA2, VWF,
COL3A1, BCL2L1, FBN1, HDAC4, MLLT3, ITGAM, RAD23A, KIF1A, CTNNA1, MCM9, RPS6KB1, OPHN1, AGRN, NCOR2, TRIM71, MYO9B, ITGAL, NOS2, HMOX1, ATAD2, GK, TMX3, ICAM1, PTEN, CRIP1,
ZFAND4, CASP6, CTNNA2, USH2A, KIF5A, ERBB4, SSPN, ITGB1, LRRC39, RABL2B, YWHAB, CSRP1, PDLIM7, DSP, FAU, ARF1, FLT3, MPP2, ITGA9, ZEB1, RHOC, CDK1, ACTR2, FBN2, ITGB5,
FOXO3, RPS3, GRB2, ATP1A1, PNMT, APBB1IP, MYL1, RASL10A, MTOR, MYL10, STAT1, E2F5, ZNF217, MAPK6, SHC1, MYL6B, PIK3R4, ARHGAP24, PLEC, TMSB10, MAPK15, BMP2K, ABHD16B, RBL2, SMAD3,
SCEL, KRT73, PSMD2, CASP2, XIAP, PDZRN4, RAB5A, KIFC2, SEMA5A, RNF41, CCDC102A, MAPK1, TNIK, RAB39A, MAT1A, PARVA, ITPKB, CRK, MYO15A, RRAS, RHOBTB3, SGK1, FGF2, MAP2K5, TNF,
STMN4, FERMT1, FGGY, CDK14, EFNB2, UBC, CDC42, SIK1, MB, ACTN3, RHOBTB2, HSPA8, UBQLN1, PIK3CA, BAG2, CYB5D1, DIRAS1, RHOJ, ATAD2B, SAG, THBS1, BCL2L2, SLC8A1, MMP2, DGKE,
SOS1, ITPKA, TNNT2, SMURF1, PLK1, ABHD16A, PPP1R14B, KIF2A, ACTG1, RPS6, CYB5A, DKK1, FLOT1, CKAP5, CDH17, CLDN7, VEGFC, IKBKB, CALD1, SH3BP2, VCAM1, SFXN3, MYL3, DYRK1A, FZD1,
PRICKLE4, SP1, SLC5A9, LAMB1, ROCK1, ACTR1B, ITGA8, FADD, MAPKAPK2, DLGAP1, LMO7, HSPA2, LUC7L2, PAX2, PICALM, SP7, PHLPP1, YWHAZ, MAG, ARL9, PIK3C2G, MACF1, LONP1, ZNF331, RPS5,
SUDS3, MAPK7, IL1RAPL1, PF4, NOS1, KL, DNAJC27, IRS4, HRAS, SYNPO, CDK16, NID1, PASK, DNM2, EP300, TXNDC9, STAT5A, ARL3, CCNB1, CLIP4, PHLPP2, PTPRO, SHPK, MAP2K2, WEE1,
WNT3, SRC, BMPR2, PKP2, SLC36A2, UBQLN2, DVL3, PPARD, BCAP29, SPAM1, COL4A3, RND3, AKAP8, RPS6KA3, SNAI2, BRMS1, ZNF185, PDLIM1, RRP8, PRICKLE3, RAB11B, CXCR4, ARL17B, CREG1, FAT1,
GATA4, PARD3, CREB1, CIB1, DOCK9, TCAP, KIF4B, EFNA4, PPEF2, CNNM3, UBD, KIF22, JUN, PLEKHG2, XPO1, ARPC2, TRAF7, ADAM12, CALM3, KIF1C, ASAP1, RHOT2, MYH2, DMPK, MYL9,
MPRIP, PRKCZ, GAPDH, EFNA5, TESK1, PIK3R3, MCM2, AKT1, PPP1CC, CALM1, MPND, RAB21, HDAC11, CASP3, PRKG1, GRAP2, RAB39B, PALS1, CCL19, WNT1, SLC13A2, BOLA2B, SGK3, RASL11B, WNT11,
CDK8, FST, PSMD6, SMPDL3B, ROCK2, MYO3B, LONP2, RFX8, CCN3, CUL2, HDAC10, TAF12, GSN, DEPTOR, RERG, LNX1, BCL2, TACC3, LIMCH1, C1R, LASP1, KRAS, FAM76A, ACE, ARHGAP29,
GP6, MLST8, BRCC3, TRAF2, BCL2L14, EXOC3, ABCA1, MAP4K4, SHARPIN, ARHGAP31, UBL4A, LYN, EIF4EBP1, KATNAL1, EZR, PTCRA, SORBS1, PSMD4, EGR3, TBX15, TRRAP, ITGA2B, KLF8, RAB12, PLK3,
TSSK4, TYW5, TUBB1, SPON1, ARL5B, PPP1R14C, CASP7, CD24, BMP7, STUB1, SLBP, ALK, YAP1, ACTR3C, WNT4, ITGA2, TNFAIP2, BOLA2, BGN, CAPN2, TUBB2B, WNT5B, A1BG-AS1, HSP90AB1, PAPLN,
STAMBPL1, POSTN, PALLD, KCNJ11, E2F4, OBSCN, MAP2K1, PPP1CB, TERF1, SKP2, MAP3K7, ARF3, PPAT, MYH14, PBK, FHL3, GRAP, CCKBR, IRS1, SNAI1, PIK3C2B, PLAUR, ARHGEF40, TOR1AIP2, STAMBP,
ACTL6A, NREP, ESR1, PRKCD, VWA7, NUMB, PDZD2, CDKN3, MYO9A, UBQLNL, TUBB, PPIB, SMAD7, ITGB6, GABARAPL1, PRKAR1A, WNT2B, GDI2, PDIA4, ANGPTL4, PXN, FHL5, BRMS1L, WNT3A, FAM76B,
RPTOR, PIK3CB, MYH11, CCDC8, PPARGC1A, JAK2, FYN, SMOC2, ERBB3, DRP2, ARL6, SMAD4, S100A4, RPS15, CIT, CARD17P, STAB1, RASAL2, SIGLEC1, CHUK, MYOZ2, MX1, TUBA3D, RIPK1, SH3YL1,
DLGAP2, THBS2, HACL2, CTNNAL1, OSBPL5, LGALS3, PPP2CA, ARL1, DPYS, HSPG2, MAP1LC3A, IGF1, BCAP31, CDK17, EXOC7, TRADD, PAK2, PLCE1, ARHGAP17, CAP1, VCAN, INF2, MMP9, PDLIM4, OASL,
EIF6, BDNF, RDX, ELN, PSMC4, RPL6, KIF21B, NTRK2, TRPC6, WTIP, CAT, CDK18, RHEB, APOE, IL1RAPL2, KPNB1, EDNRB, HNF4A, ITGBL1, PSMC3, HIPK3, NCOR1, RFX4, MCF2, TLNRD1,
SRF, PSMD1, SNAI3, CAV1, CNN2, ISG15, FERMT2, FKTN, PIK3R1, PPP1CA, MYLK, RASD2, DIRAS2, PDLIM3, TRAF3, ATP8B1, ARHGDIB, TXN, PSMD11, MYH4, VRK3, TRIP6, GEM, IL10, EEA1,
NEDD9, KIF5C, TNFSF13B, LHX1, EXOC3L1, GRID2IP, PAX7, EIF2AK4, KIF9, BUB1, CD151, TBX5, CHEK1, SEMA4F, CRKL, CASK, RPS27A, RABEP2, PSMC6, LUC7L, IL13, CCN2, EHBP1L1, SMOC1, SERPINE1,
TSSK3, PIK3CD, GAST, EML2, PDK2, SOX2, TSSK1B, ZSWIM6, MCM7, MYH6, UNC45B, MAP1LC3C, NTRK3, CTNND1, GK5, CUBN, TRIB1, CDC25C, TMSB4X, AXIN1, PIK3CG, RHOQ, ARHGEF7, ARPC1B, EFNB3,
MMP1, LEF1, HSPD1, RPL27, STMN2, MET, MAT2A, RAB4B, KIF26A, RERGL, SLC36A3, CENPE, NACA, PPP5C, MLLT1, ARL5A, DUSP1, ARHGEF2, LGALS4, ACTL6B, CDKN2A, PARVG, GK2, CCND1, CDH1,
MAPK14, CCL5, LRRK1, HSPBAP1, HECTD4, PTK2B, ACAP1, SMAD5, RASL12, OMD, RAB17, HSPB1, RAB20, INS, MYL12A, TUBAL3, RAB5B, NCK2, CACUL1, ERP27, SEMA3A, CDK5, TUBB2A, SF3A3, RAB7A,
EML6, ERMAP, DLGAP3, TNS4, CARM1, MED28, LIMS3, SLC13A4, ORC5, GPC3, PPP5D1P, KLF5, DVL1, PRL, ITGB4, AXIN2, APAF1, KIF27, KLF4, SEMA3E, RFX3, RHOD, PRKD1, KIF15, RUVBL1,
PARVB, MYL4, MYH8, PSMD8, HPGDS, FAF1, TLN2, CYTH1, PSMC5, TUBA3E, KIF20B, CSK, SLC5A2, STARD9, ANXA5, LTBP1, RHBDL3, PIM2, PELP1, TCP10L3, DLL1, NEBL, CCN4, DLGAP5, KRTAP3-3,
TRIB3, KIF25, SLC13A3, RNH1, PTRH2, GJA1, SFRP2, IBSP, ST20, UBB, CASP1, PDS5B, MYOD1, HDAC6, MYH15, ITGB8, CCL23, ZFP3, PSKH2, DYTN, PTHLH, RAB11A, SLIT2, MPP4, CDH3,
GLI3, P4HB, REL, SDC1, CFL2, TSC1, MAPK11, MYL5, TGFBR2, RFX2, CDH11, PAK1, ARF4, FA2H, KIF2C, RAB42, TGFBR1, FLNA, PPP3CB, CD63, DNTT, STMN3, CASP5, RAB2A, ACTR3,
LRRK2, KIF21A, WNT9B, TMX4, TUBA3C, GIT2, DHX15, FBLN1, VCL, HELZ2, FOSL1, TUBA1C, POU5F1, COL6A3, MSN, NPRL3, HSPA5, EPO, SLC5A12, TUBD1, CAPN3, NEK9, MYO10, DLGAP4, LAYN,
GLI1, TXNDC16, RHOBTB1, ARL13B, NIM1K, FN1, ACTR1A, PDILT, WDR38, RELA, EFNA3, BCAR1, RAB2B, ABCF2, ZNF568, PLEKHG3, BAK1, L1CAM, COL4A2, SLIT3, KIF26B, LAMA5, NPNT, EXOC1, CTTN,
LIMS1, KIF2B, GRB7, NEDD4, SPG11, COPS5, PRPF6, EML1, POMT2, FLNB, LIMK1, RHEBL1, HDAC7, MRPL44, CD46, HYAL3, ACTR3B, MOB3C, TRIB2, C1QA, IQGAP1, ZEB2, RHOB, DVL2, PATJ,
CXCL1, WNT7B, TUBA1A, ARL8B, GSK3A, NRAS, SLC5A1, PPM1A, CAD, PDLIM5, KIF14, ATOH7, KIF13A, DAPK1, CSRP2, ITGB1BP2, LPP, PIK3R2, RYK, RAB31, SPARCL1, NOS1AP, CFLAR, PFN2, ATF5,
PRR9, TGFBI, KRT8, RTL4, CTNNA3, DMD, ARL5C, OGN, FHL2, AKAP8L, REM1, TAF10, MYOCD, KIF3C, GCN1, HUNK, TMX1, UGP2, FSCN1, CHL1, ALDH6A1, LCK, TXK, COL4A6, ARL6IP5,
SH3PXD2A, CTSD, EFNA1, RNF151, TREM1, TRAF1, CSNK2A2, TAGLN, MAPK12, ARHGEF28, RND2, REN, KIF16B, WNT5A, DKK3, CDH2, VWCE, NGF, RAF1, TUBA1B, ARHGDIA, DDX17, WIF1, CD34, SMURF2,
TBX1, RICTOR, PLG, RIT2, SEMA3F, CAPZB, RPL31, SLC5A6, FOXO1, MYOM1, MYO3A, SLC35G5, EXOC8, RAP1B, CYCS, UBQLN3, SMAD2, SEMA4C, FLOT2, CYB5R4, TP53, RHOU, EGFLAM, SLC36A4, GRIA1,
CDC42BPA, SOX9, SMTN, PLAGL1, SDC4, LRPAP1, MYO1E, RPS25, SLC25A16, ERP44, CFAP44, RAC1, ERF, EDN1, CDV3, TEN1-CDK3, ZYX, CD47, TCF7L2, EPHB4, HSPA13, RPN1, TBK1, PRLR, RFX7,
RARA, KIF17, LPXN, HCK, WNT9A, MAPKAP1, PAX6, TPM1, NES, PIP5K1B, ANGPT2, PRICKLE1, SH3RF3, CCKAR, DPM1, GAK, SEC61A1, H3-7, DCTN1, YBX1, WAS, RHOF, ARL8A, COL1A2, CUL3,
FMNL2, PSMD14, FBN3, KLF15, POR, RTKN, MAP1LC3B, ZAP70, LHX5, CSNK2B, LIMD2, APOA1, EPHB2, CARD16, DCN, FMOD, ITGB1BP1, ACTN2, MYOG, RPLP0, LOX, EIF4E, FGF13, GART, ACTN1,
NEDD8, TXNDC11, MMP14, NDUFS2, TOMM20, RALA, DPYSL2, PFN1, MYH3, ABL1, NRAP, CTNNB1, UBL4B, ARHGEF25, CXCL8, ELOC, INPPL1, POTEE, HSPH1, PLK4, ADGRG1, SEMA5B, CDC37, SEMA3C, PDZRN3,
MYL2, IGFBP2, WNT6, CPAP, PPP4C, TIMM50, SYN1, FMNL1, MMP3, ITGA5, PSMD12, AAK1, MYL11, CRMP1, IGFBP5, RPGR, ARHGAP35, NRG1, MRTFA, BICRA, ARHGEF11, MELK, BCL2A1, CCNA2, RHOG,
CCN6, EFEMP2, ERBB2, VAV2, RAC2, UTRN, KIF18A, MMP7, BMP4, FBLIM1, VTN, NEXN, HYAL2, SHH, LIMS2, HDAC1, POLR2B, CAMK2B, HDAC9, POTEI, BMPR1A, RHOH, KIF13B, KIF5B, YWHAE,
TREML1, HSPA9, HAX1, GPN2, CASP9, LDB3, CDKN1B, MGAT5, PEA15, AR, RRAD, VEGFA, MGAT4A, PECAM1, JAG1, DNAJC10, EML5, ARF6, TUBA4A, PTPRC, IGF2, SLC13A1, SIRT3, PLK2, IRAK1,
FOS, SEMA6D, ACTA1, HSP90AA1, GRAPL, IKBKE, MYO7B, NKX2-5, RUVBL2, ATP2A2, KIF20A, WDFY2, HAO1, ARHGEF6, TXNDC8, BCL2L10, KIF7, CUL4A, ACTG2, RASL10B, TXNDC5, RRM1, PPEF1, HMCN1, EPB41,
PHC3, ETV3, EPHB1, PTPA, GNS, RASL11A, YES1, MYC, NTRK1, HIF1A, HBEGF, OCLN, MRTO4, ATOH1, LDAH, LIMD1, MYLK2, IL6, CCDC15, AURKA, CUL5, RAB5C, ITGB7, NCK1, CLIP1,
PAK3, ARRB2, TRIM23, LAMA2, LMNA, NME9, RAD23B, KIFC1, MYL7, RAB25, PRKDC, CAPNS1, STK11, TXNDC2, CASP4, PRKCE, CCDC39, TCP10L2, STMN1, ANXA1, OSGEP, FGR, HGF, TESK2, CFL1,
EPHA2, SYNM, BAX, IGF1R, CLTC, PLAT, POTEF, CCN1, UBA52, NPHS1, SELP, SLC4A1AP, AKT1S1, TGFB1I1, KCMF1, NR3C1, KRT14, AKT2, RAP2A, MATN2, ITGB3, CUL4B, FAS, FBLN5, PAK4,
MYL12B, TIMP2, AXL, ATR, TRAF5, BOK, RSU1, PALS2, COL4A4, SEMA3B, PROM1, FLNC, BMI1, RAC3, TUBB8, MRRF, JAK1, EWSR1, PPP3CC, VASP, SPDEF, ANXA2, PLEKHH3, UBBP4, ARL16,
TXN2, RACK1, RIT1, APPL1, POTEJ, BCL2L11, KIF24, BRCA1, CDK4, PSMC1, LATS1, BAG3, SPP1, PIK3C2A, STAT3, SCAND3, PTK7, MAP2K7, PRKAA1, ARL14, KRT18, RAB4A, GABARAP, RHOV, ELMO2,
FBXW7, RHOA, MAPK9, FERMT3, EPHA3, PKN1, TJP1, SLC5A11, MYL6, MINK1, LMNB1, RABL2A, WNT10B, RFX6, ITGA6, NOS3, CTDSPL, RALGDS, NOTCH1, DLG5, TNS2, RHOT1, STK40, TNNI3, PLEK,
CDK6, ITGB2, DSTN, NHERF1, LIMS4, MEF2C, EFNA2, UBL7, PPP3CA, STK4, FOXC2, ECT2L, PTPN11, PDP1, HDAC2, ADAM22, MDM2, ERAS, ACTR8, VPS33B, RBM20, HDAC3, WWP2, DOCK1, WDTC1,
FAM3B, KIF3B, TUBG2, FRK, FOXO4, SCN5A, PRKCA, RND1, TGFB2, CUL1, KRT31, SGK2, ISL1, HDAC8, CARD8, PIM3, SEMA6A, MAPK10, CPLANE2, RAB22A, SLC13A5, IGFBP3, MAP1LC3B2, EPHB6, DSG1,
CD44, ARL4A, ACTA2, PTK2, PTH, AGXT2, EFNB1, LOXL2, PSMD3, PRKAA2, ANGPT1, CD2AP, CFP, HSPA6, PCNT, ELMO1, PPARG, ABAT, NEB, STAT5B, PRDM10, ARL11, TRH, EGR1, COPS6,
HYAL1, MAPK4, NEDD8-MDP1, RALB, RFX5, MAPK8, CHEK2, PKDCC, LIMA1, PSMD7, KIF23, PSMA7, CDKN1A, CAPN8, ARL17A, AJUBA, KLHL27, SYNPO2L, TUBA8, CASP8, KDM8, ACTC1, ACTN4, COL4A1, EML3,
TMEM63C, FHL1, GNAQ, WWP1, GIT1, EYS, PLEKHG4B, TYK2, ARF5, PDZD4, MST1R, TWIST1, TOMM20L, TLR4, EPHA4, HIF1AN, TLN1, PDLIM2, MYO1C, BMP2, TRAF6, TNS1, NANOG, SYNPO2, KSR1,
FMNL3, EML4, VRK2, CALM2, PPP1R12A, WT1, PARP1, SDCBP, PDPK1, PKMYT1, VIM, PTGS2, RASA1, RPS6KA1, OXA1L, ATM, SFRP1, PPP6C, CTDSP1, AURKC, SEMA3D, ARL15, CANX, BTK, NOTCH3,
TUBB4B, PTPN12, KIF1B, CSRP3, HSPA1A, CD22, PLAG1, SDHC, NTN1, RASD1, GSK3B, TUBG1, DAB2, GABARAPL2, PSMD13, DAPK3, HSPA4, PDIA6, PRICKLE2, PI4KB, CORO1B, REM2, CDK3, COL1A1, DLG4,
DIRAS3, MATN4, CCN5, TNNI3K, ITGA1, VAV3, ITGA7, PPP1R14A, SEMA7A, TOR1AIP1, CXCL12, VWA1, LYVE1, POP7, APC, PDS5A, RRAS2, SNTA1, PLOD2, HMCN2, PIK3C3, HSPB3, STRADA, MRAS, LIM2,
EMX2, NPHS2, PNPLA6, RNASEL, PODXL, ITGAV, ITCH, PSMC2, GLI2, KIF3A, AREG, CACTIN, TRAF4, RAP2C, MARK2, PLS3
